# temporal bone squamous part

Organism: Mus musculus
Source: Alliance of Genome Resources curated wild-type expression
Aspect: anatomical structure

Genes expressed here (1):
- Eif2b1 (eukaryotic translation initiation factor 2B, subunit alpha): (TS23, RNA in situ) PMID:21267068

Further genes annotated to more specific terms (9):
- Bglap (bone gamma carboxyglutamate protein)
- Bglap2 (bone gamma-carboxyglutamate protein 2)
- Col1a1 (collagen, type I, alpha 1)
- Fgfr1 (fibroblast growth factor receptor 1)
- Fgfr2 (fibroblast growth factor receptor 2)
- Pthlh (parathyroid hormone-like peptide)
- Runx2 (runt related transcription factor 2)
- Shox2 (SHOX homeobox 2)
- Zfp445 (zinc finger protein 445)

Identifier: EMAPA:18021
Parent terms: is a viscerocranium bone; part of temporal bone; part of viscerocranium
Child terms with annotated genes: mandibular fossa (9)
